Organism: Homo sapiens
Source: Probes & Drugs

Targets (28):
- MMP24 (matrix metallopeptidase 24): inhibitor; biochemical pActivity 5.0
- MMP11 (matrix metallopeptidase 11): antagonist
- MMP15 (matrix metallopeptidase 15): inhibitor; biochemical pActivity 5.0
- MMP27 (matrix metallopeptidase 27): inhibitor
- DPY-31: biochemical pActivity 4.1
- MMP3 (matrix metallopeptidase 3): inhibitor, antagonist; biochemical pActivity 6.64; cellular pActivity 7.58
- MMP7 (matrix metallopeptidase 7): inhibitor, antagonist; biochemical pActivity 7.8
- MMP21 (matrix metallopeptidase 21): inhibitor
- MMP16 (matrix metallopeptidase 16): inhibitor; biochemical pActivity 5.0
- TNF (tumor necrosis factor): biochemical pActivity 6.0
- MMP10 (matrix metallopeptidase 10): inhibitor, antagonist; biochemical pActivity 7.16
- ADAM17 (ADAM metallopeptidase domain 17): biochemical pActivity 8.07
- MMP23: inhibitor
- MMP13 (matrix metallopeptidase 13): inhibitor; biochemical pActivity 8.7; cellular pActivity 6.89
- MMP12 (matrix metallopeptidase 12): inhibitor; biochemical pActivity 5.0
- MMP14 (matrix metallopeptidase 14): inhibitor; biochemical pActivity 8.74
- MMP25 (matrix metallopeptidase 25): inhibitor; biochemical pActivity 5.0
- MMP28 (matrix metallopeptidase 28): inhibitor
- ADAMTS4 (ADAM metallopeptidase with thrombospondin type 1 motif 4): cellular pActivity 5.0
- MMP17 (matrix metallopeptidase 17): inhibitor
- MMP1 (matrix metallopeptidase 1): inhibitor; biochemical pActivity 8.3
- MMP19 (matrix metallopeptidase 19): inhibitor
- MMP20 (matrix metallopeptidase 20): inhibitor; biochemical pActivity 5.0
- MMP26 (matrix metallopeptidase 26): inhibitor; biochemical pActivity 5.0
- MMP8 (matrix metallopeptidase 8): inhibitor; biochemical pActivity 8.89
- ADAMTS5 (ADAM metallopeptidase with thrombospondin type 1 motif 5): cellular pActivity 5.0
- MMP9 (matrix metallopeptidase 9): inhibitor; biochemical pActivity 8.52; cellular pActivity 6.1; drug target
- MMP2 (matrix metallopeptidase 2): inhibitor; biochemical pActivity 8.22; cellular pActivity 8.1

Compound: MARIMASTAT
